# ACETAMINOPHEN

Organism: Homo sapiens
Source: DGIdb

Targets (50):
- ABCB1 (ATP binding cassette subfamily B member 1): PharmGKB
- BRD2 (bromodomain containing 2): DTC
- CCND1 (cyclin D1): NCI
- CD44 (CD44 molecule (IN blood group)): PharmGKB
- CDK2 (cyclin dependent kinase 2): NCI
- CDKN1A (cyclin dependent kinase inhibitor 1A): NCI
- COMT (catechol-O-methyltransferase): PharmGKB
- COX8A (cytochrome c oxidase subunit 8A): TTD
- CXCL8 (C-X-C motif chemokine ligand 8): NCI
- CYP1A2 (cytochrome P450 family 1 subfamily A member 2): DTC, PharmGKB
- CYP2A6 (cytochrome P450 family 2 subfamily A member 6): PharmGKB
- CYP2C19 (cytochrome P450 family 2 subfamily C member 19): DTC, PharmGKB
- CYP2C9 (cytochrome P450 family 2 subfamily C member 9): DTC, PharmGKB
- CYP2D6 (cytochrome P450 family 2 subfamily D member 6 (gene/pseudogene)): DTC, PharmGKB
- CYP2E1 (cytochrome P450 family 2 subfamily E member 1): PharmGKB
- CYP3A4 (cytochrome P450 family 3 subfamily A member 4): DTC
- CYP7B1 (cytochrome P450 family 7 subfamily B member 1): NCI
- FAAH (fatty acid amide hydrolase): inhibitor; ChEMBL, NCI
- HLA-DQB1 (major histocompatibility complex, class II, DQ beta 1): PharmGKB
- HSPA8 (heat shock protein family A (Hsp70) member 8): NCI
- HTR4 (5-hydroxytryptamine receptor 4): NCI
- IL2 (interleukin 2): NCI
- MARK2 (microtubule affinity regulating kinase 2): NCI
- MT2A (metallothionein 2A): NCI
- NPIPB8 (nuclear pore complex interacting protein family member B8): PharmGKB
- NQO1 (NAD(P)H quinone dehydrogenase 1): NCI
- OPRM1 (opioid receptor mu 1): PharmGKB
- PLA2G4A (phospholipase A2 group IVA): PharmGKB
- PLCG1 (phospholipase C gamma 1): PharmGKB
- PTGS1 (prostaglandin-endoperoxide synthase 1): inhibitor; ChEMBL, DTC, GuideToPharmacology, TEND, TdgClinicalTrial
- PTGS2 (prostaglandin-endoperoxide synthase 2): inhibitor; ChEMBL, GuideToPharmacology, TEND, TdgClinicalTrial
- SLC6A2 (solute carrier family 6 member 2): TTD
- SLC6A4 (solute carrier family 6 member 4): TTD
- SULT1A3 (sulfotransferase family 1A member 3): PharmGKB
- SULT1A4 (sulfotransferase family 1A member 4): PharmGKB
- SULT1E1 (sulfotransferase family 1E member 1): PharmGKB
- SULT2A1 (sulfotransferase family 2A member 1): PharmGKB
- TLR4 (toll like receptor 4): PharmGKB
- TNFRSF11A (TNF receptor superfamily member 11a): PharmGKB
- TRPV1 (transient receptor potential cation channel subfamily V member 1): potentiator; ChEMBL, PharmGKB
- TRPV4 (transient receptor potential cation channel subfamily V member 4): inhibitor; GuideToPharmacology
- UGT1A10 (UDP glucuronosyltransferase family 1 member A10): PharmGKB
- UGT1A3 (UDP glucuronosyltransferase family 1 member A3): PharmGKB
- UGT1A4 (UDP glucuronosyltransferase family 1 member A4): NCI, PharmGKB
- UGT1A5 (UDP glucuronosyltransferase family 1 member A5): PharmGKB
- UGT1A6 (UDP glucuronosyltransferase family 1 member A6): PharmGKB
- UGT1A7 (UDP glucuronosyltransferase family 1 member A7): PharmGKB
- UGT1A8 (UDP glucuronosyltransferase family 1 member A8): PharmGKB
- UGT1A9 (UDP glucuronosyltransferase family 1 member A9): PharmGKB
- UGT2B15 (UDP glucuronosyltransferase family 2 member B15): PharmGKB
